Organism: Homo sapiens
Source: miEAA, miRWalk GO mature

microRNAs (50):
- hsa-miR-370-3p
- hsa-let-7e-5p
- hsa-miR-1229-3p
- hsa-miR-185-5p
- hsa-miR-342-3p
- hsa-miR-9-5p
- hsa-miR-34a-5p
- hsa-miR-98-5p
- hsa-let-7c
- hsa-miR-21-5p
- hsa-miR-195-5p
- hsa-let-7e
- hsa-let-7b
- hsa-miR-204-5p
- hsa-let-7g-5p
- hsa-miR-101-3p
- hsa-miR-671-5p
- hsa-miR-449b-5p
- hsa-miR-155-5p
- hsa-miR-124-3p
- hsa-miR-92a-3p
- hsa-miR-335-5p
- hsa-miR-125a-5p
- hsa-let-7c-5p
- hsa-miR-449a
- hsa-miR-26a-5p
- hsa-miR-1260b
- hsa-miR-93-5p
- hsa-miR-192-5p
- hsa-miR-34c-5p
- hsa-let-7a-5p
- hsa-miR-373-3p
- hsa-miR-15b-5p
- hsa-miR-29c-3p
- hsa-let-7d-5p
- hsa-miR-24-3p
- hsa-miR-30a-5p
- hsa-miR-149-5p
- hsa-miR-15a-5p
- hsa-let-7g
- hsa-let-7f-5p
- hsa-miR-16-5p
- hsa-miR-125b-5p
- hsa-let-7b-5p
- hsa-miR-615-3p
- hsa-miR-186-5p
- hsa-miR-26b-5p
- hsa-miR-34b-3p
- hsa-miR-93-3p
- hsa-miR-760

microRNA set: GO0043922 negative regulation by host of viral transcription
